negative regulation of potassium ion export across plasma membrane
Bos taurus, Gene Ontology annotations

Any process that stops, prevents or reduces the frequency, rate or extent of potassium ion export across the plasma membrane.

Identifier: GO:1903765
Synonyms: down regulation of potassium ion export across plasma membrane; down-regulation of potassium ion export across plasma membrane; downregulation of potassium ion export across plasma membrane; inhibition of potassium ion export across plasma membrane
Parent terms: is a negative regulation of potassium ion transmembrane transport; is a regulation of potassium ion export across plasma membrane
Regulates: negatively regulates potassium ion export across plasma membrane
Aspect: biological process
Evidence codes: IEA electronic annotation

Genes annotated directly (3):
- KCNH2 (potassium voltage-gated channel subfamily H member 2): involved in, IEA
- NEDD4 (NEDD4 E3 ubiquitin protein ligase): involved in, IEA
- NEDD4L (NEDD4 like E3 ubiquitin protein ligase): involved in, IEA
